Curated Gene Ontology annotations of one organism
Evidence codes: ISS sequence or structural similarity

mitochondrial inner membrane (cellular component, GO:0005743)
- MT-CYB (Cytochrome b): located in, ISS

Organism: Phascolosorex dorsalis
